Organism: Homo sapiens
Source: Harmonizome dataset DisGeNET Gene-Phenotype Associations
Set type: phenotype
Association: gene-phenotype associations curated from genetic association studies
Measurement: genetic association by data aggregation from genome-wide association and other genetic association studies

Genes (963):
A2M ABCB1 ABCB6 ABCC1 ABCC2 ABCC4 ABCG2 ABL1 ACAT1 ACBD3 ACE ACHE ACTB ADA ADA2 ADAM17 ADAMTS13 ADAR ADCYAP1 ADGRV1 ADH1A ADH1B ADH1C ADH4 AGER
AGFG1 AGT AGTR2 AHI1 AHSA1 AICDA AIF1 AIMP2 AK2 AKR1A1 AKR1B1 AKT1 AKT2 ALB ALPL ALS2 AMBP ANGPT2 ANK1 ANPEP ANXA1 ANXA5 APBB3 APEX1 APOA1
APOB APOBEC3A APOBEC3C APOBEC3G APOE AQP2 AQP5 ARHGAP24 ARIH1 ARMS2 ARRB1 ARSA ARSD ARSF ASL ASPG ATF6 ATF7IP ATM ATN1 ATP13A2 ATP1A2 ATP1A3 ATP7A ATXN1
AVP AVPR2 B2M B3GAT1 BAAT BAG3 BATF2 BAX BCL10 BCL2 BCL6 BCOR BCR BDNF BECN1 BIRC3 BLNK BLOC1S2 BPI BRAF BRCA1 BRCA2 BRS3 BTK BTNL2
C1QA C1R C4A C4BPA CA9 CACNA1A CACNA1S CACYBP CAD CALB1 CALCR CALR CAMLG CANX CARD14 CASK CASP1 CASP3 CASP6 CASP8 CASP9 CASQ1 CAT CBR1 CCHCR1
CCK CCL2 CCL3 CCL5 CCN1 CCN2 CCND1 CCR1 CCR5 CCRL2 CD14 CD160 CD163 CD180 CD19 CD2 CD200 CD247 CD27 CD274 CD34 CD38 CD3D CD3E CD40
CD44 CD55 CD58 CD59 CD79A CD79B CD9 CD99 CDAN1 CDC42 CDCA5 CDK5R1 CDKN2A CDNF CEACAM1 CEACAM3 CEACAM5 CEACAM7 CENPV CES2 CFH CFHR1 CFHR3 CFTR CGAS
CHD7 CHEK2 CHKA CHKB CHRM3 CIRBP CISH CLOCK CLP1 CLYBL CNR1 COG6 COL11A2 COL12A1 COL1A1 COX8A CPT1B CPT2 CRH CRHR1 CRK CRLF1 CRMP1 CRP CRYZ
CS CSF2 CSF3 CSN2 CSN3 CSNK2B CST3 CSTB CTLA4 CTNNB1 CTRC CTSL CUX1 CX3CL1 CXCL1 CXCL10 CXCL12 CXCL3 CXCL8 CXCR2 CXCR4 CYBA CYBB CYBC1 CYP20A1
CYP3A5 DAPK2 DBP DCLRE1C DCTN4 DCTN6 DCX DDB2 DDX17 DDX53 DECR1 DEFB1 DENR DHRS2 DICER1 DIO2 DIS3L2 DNAI1 DNAJA4 DNAJB1 DNER DNM1L DOLK DORIP1 DPP4
DRD1 DST DUOX2 DUSP13B DUT DYM DYNLL1 E2F1 EDA EGFR EGR1 EIF2AK1 EIF2AK3 EIF2B1 EIF2B2 EIF2B3 EIF2B4 EIF2B5 EIF2S2 ELANE ELK3 ELN ELP1 EMP1 ENOSF1
EPB41 EPB42 EPCAM EPHA3 EPHB1 EPHB2 ERAP1 ERBB2 ERCC2 ERCC3 ERCC4 ERCC5 EREG ERN1 ESR1 EXO5 EXT1 EXTL3 F13A1 F2 F5 F8 FAM107B FAM89A FANCD2
FAS FASLG FBLIM1 FBP1 FBRS FBXO8 FBXW7 FCGR1A FCN2 FDXR FEV FGF14 FGF21 FGF23 FGF4 FGF7 FGFR1 FHL3 FIP1L1 FLNA FLT1 FLT4 FN1 FOLH1 FOXL2
FOXP1 FSHB FTO FUT1 FXN G6PD GAA GABPA GABRA2 GADD45G GALP GAPDH GATA2 GBA3 GC GCG GCH1 GCHFR GDF6 GFAP GFI1 GGTLC1 GH1 GJA1 GJD2
GLA GLB1 GLI2 GLP1R GLS2 GNAS GNRH1 GNRH2 GOPC GORASP1 GPBAR1 GPC3 GPHN GPI GPKOW GPR35 GPR50 GPT GPX1 GRAP2 GRHL3 GRIN3A GRM1 GRM2 GRPR
GSTK1 GSTT1 GTF2H1 GYPC H6PD HAMP HAVCR2 HBB HCLS1 HCN2 HCN4 HDAC11 HDAC3 HDAC9 HDGFL2 HFE HIF1A HIKESHI HLA-A HLA-B HLA-DPA1 HLA-DPB1 HLA-DRB1 HMBS HMGB1
HMGCL HMOX1 HP HPGD HPGDS HSF1 HSP90AA1 HSPA14 HSPA1A HSPA1B HSPA4 HSPA5 HSPA6 HSPA8 HSPB1 HSPB2 HSPB3 HSPBP1 HSPD1 HTR1A HTR2A HTR5A HTRA1 HTRA2 HTRA3
ICAM1 ICAM2 IFI27 IFI44L IFIH1 IFITM2 IFITM3 IFNA1 IFNA13 IFNA2 IFNB1 IFNG IFNGR1 IFNL1 IFNL3 IGF1 IGFALS IGFBP6 IGH IGLL1 IKZF1 IL10 IL12A IL12B IL12RB1
IL13 IL17A IL18 IL18BP IL1A IL1B IL1RN IL2 IL23A IL23R IL25 IL2RA IL2RB IL2RG IL36RN IL37 IL4 IL5 IL6 IL6R IL6ST IL7R ILK INSRR IRAK1
IRF1 IRF2BP2 IRF3 IRF5 IRF8 ISCU ISG15 ISG20 ISYNA1 ITGAM ITGB2 ITGB3 ITPA JAG1 JAK2 KAT8 KCNC1 KCNJ1 KCNQ2 KDR KHDRBS1 KHSRP KIF1B KIF23 KITLG
KLF11 KLHL7 KLRC4 KNG1 KRAS KRT18 KRT20 KRT8 LACC1 LALBA LAMC2 LBP LBR LCN2 LEP LEPR LGALS1 LHX1 LIG4 LILRB1 LINC02210-CRHR1 LIPA LMNB1 LOC102723971 LOC102724197
LOC105371045 LOC105375355 LONP1 LPIN1 LPIN2 LRRC8A LYST LYZ MALT1 MAP1LC3B MAP2K7 MAPK1 MAPK14 MAPK7 MAPK8 MAPT MARCKSL1 MAS1 MATK MAVS MAX MB MBL2 MDM4 MECP2
MED25 MEFV MEOX2 MIA MIF MLH1 MLX MLYCD MMP10 MMP14 MMP2 MMP9 MNAT1 MOCOS MPL MPO MRC1 MRE11 MS4A1 MSH2 MSH3 MSLN MSR1 MST1 MT-ATP6
MT-CO1 MT-CO2 MT-CO3 MT-ND1 MT-ND2 MT-ND3 MT-ND4 MT-ND5 MT-ND6 MT4 MTA1 MTAP MTHFR MTOR MTX1 MUC1 MUC16 MUC2 MVK MVP MX1 MYB MYD88 MYDGF NAB2
NABP1 NAT1 NAT2 NBAS NCF1 NCF2 NCF4 NDRG2 NEDD9 NES NFAT5 NFE2L2 NFKB1 NGLY1 NHS NIP7 NLRC4 NLRP1 NLRP12 NLRP3 NOC2L NOD2 NOS1 NOS2 NOTCH3
NOX1 NOX3 NOX4 NOX5 NPM1 NPPA NPPB NPS NPY NQO1 NR1H2 NR1I2 NR3C1 NR4A3 NR5A1 NTS NTSR1 NUMA1 NUP62 OAS2 OAS3 ODC1 OGG1 OLR1 OR10A4
OTC OTOF P2RX7 P4HTM PAEP PAM PARP1 PC PCDH19 PCK1 PCNA PDCD1 PDCL2 PDK1 PDLIM5 PEPC PER2 PES1 PEX13 PF4 PGK1 PHB2 PI4KB PIK3CA PIK3CB
PIK3CD PIK3CG PIK3R1 PIM1 PKD2L1 PLA2G1B PLA2G2A PLA2G4A PLA2G6 PLAT PLG PLK1 PML PMM2 POLD4 POLDIP2 POLE4 POLR3A POMC POMP POU2F1 POU2F2 POU6F2 PPA1 PPARA
PPARGC1A PPIG PPOX PPP3R1 PRDX2 PRDX3 PRKAR1A PRKCA PRKCD PRKDC PRL PRNP PROM1 PROP1 PROX1 PRRX2 PRSS1 PRSS2 PRTN3 PSEN1 PSG2 PSG5 PSIP1 PSMA7 PSMB8
PSMD1 PSMD4 PSMD9 PSTPIP1 PTEN PTGER3 PTGES PTGS1 PTGS2 PTK2B PTPN11 PTPN22 PTPN3 PTX3 PVR RAB11A RAB27A RAB5A RAC1 RAD51 RAG1 RAG2 RANBP2 RARA RB1
RBM3 RBM45 RDX RECQL4 REG3A RELA REM1 REN REST RGP1 RGPD1 RNF114 RNF19A ROM1 ROS1 RPSA RRAD RSAD2 RUNX1 RYR1 S100A1 S100A4 S100B SARDH SARS1
SARS2 SAT2 SCN1A SCN2A SCN5A SCNN1A SCNN1B SCNN1G SCYL1 SDS SEA SELENBP1 SELPLG SEMA6A SERPINA5 SERPINA6 SERPINE1 SESN1 SETBP1 SETD2 SGSM3 SH2B3 SHBG SHOC2 SIGLEC7
SIRT1 SLA SLC11A1 SLC12A1 SLC17A5 SLC19A1 SLC19A3 SLC22A8 SLC25A21 SLC29A3 SLC2A12 SLC2A8 SLC31A1 SLC35B2 SLC46A1 SLC4A1 SLC6A1 SLC6A2 SLC6A3 SLCO1B1 SLCO1B3 SLCO2A1 SLCO6A1 SLMAP SMARCB1
SMCP SMIM10L2A SMIM10L2B SMR3A SMUG1 SNAP25 SNCA SOAT1 SOCS2 SOCS3 SOCS4 SOD1 SOD2 SOX10 SPINK1 SPP1 SPTA1 SPTB SQSTM1 SRA1 SRF SRL SRP54 SRSF1 SSTR1
ST3GAL4 STAR STAT1 STAT3 STAT4 STAT5A STAT5B STAT6 STING1 STK38 STOML1 STS STUB1 STX11 STX18 STX1B SUCLA2 SUCO SYT1 SYTL1 TAT TBC1D9 TBK1 TBL1XR1 TCF3
TCF4 TCIRG1 TCOF1 TERT TET2 TFIP11 TGFB1 TGFB2 TGFB3 TH THBS1 TICAM1 TICAM2 TIMP1 TLR2 TLR3 TLR4 TLR5 TLR9 TMC7 TMED7 TMED7-TICAM2 TNF TNFRSF11A TNFRSF1A
TNFRSF1B TNFRSF25 TNFRSF8 TNFSF10 TNFSF11 TP53 TP53BP1 TP73 TPH2 TRAF6 TREH TREX1 TRH TRIM28 TRIM69 TRIP13 TRNT1 TRPA1 TRPM2 TRPV1 TRPV3 TRPV4 TSC1 TSC2 TSHZ1
TSPAN33 TSPO TTR TUB TWIST1 TWIST2 TYMS UBAC2 UBE2B UBXN11 UCP1 UCP3 UMOD UNC13D UTRN VCAM1 VCAN VEGFA VEGFC VIM VPS51 VWF WAS WDR1 WIPF1
WLS WNK1 WT1 XBP1 XIAP XK XKR8 XPA XPC XRCC5 ZBTB16 ZC4H2 ZNRD2

Gene set: Fever
Elevated body temperature due to failed thermoregulation. (Human Phenotype Ontology, HP_0001945)
Link: https://www.disgenet.org/browser/0/1/0/C0015967
